# Steroid Biosynthetic Process (GO:0006694)

Organism: Homo sapiens
Source: Enrichr library GO Biological Process 2026
Set type: genes annotated to a Gene Ontology biological process
Resource: http://www.geneontology.org/

Genes (24):
CYP19A1 CYP51A1 SCP2 RDH8 PRKAG2 HSD3B1 CYP21A2 FDFT1 PMVK HSD17B1 HSD17B3 CYP17A1 HMGCR FAXDC2 SQLE DHRS11 STAR CYP11A1 FDXR PRLR HSD3B2 AKR1C3 LSS SRD5A2
